GO term: lactate catabolic process
Species: Mus musculus
Database: Gene Ontology annotations
Description: The chemical reactions and pathways resulting in the breakdown of lactate.
Identifier: GO:1903457
Synonyms: lactate breakdown; lactate catabolism; lactate degradation
Parent terms: is a lactate metabolic process; is a monocarboxylic acid catabolic process
Aspect: biological process
Evidence codes: IBA biological aspect of ancestor; IEA electronic annotation; ISO sequence orthology; ISS sequence or structural similarity

Genes annotated directly (1):
- Ldhd (lactate dehydrogenase D): involved in, ISS; IBA; IEA; ISO
